Gene set: DGCR14
Species: Homo sapiens
Database: Harmonizome dataset Pathway Commons Protein-Protein Interactions
Description: DiGeorge syndrome critical region gene 14. This gene is located within the minimal DGS critical region (MDGCR) thought to contain the gene(s) responsible for a group of developmental disorders. These disorders include DiGeorge syndrome, velocardiofacial syndrome, conotruncal anomaly face syndrome, and some familial or sporadic conotruncal cardiac defects which have been associated with microdeletion of 22q11.2. The encoded protein may be a component of C complex spliceosomes, and the orthologous protein in the mouse localizes to the nucleus. [provided by RefSeq, Jul 2008] (NCBI Entrez Gene Database, 8220)
Link: http://www.ncbi.nlm.nih.gov/gene/8220
Set type: interacting protein
Association: protein-protein associations from low-throughput or high-throughput protein-protein interaction data
Measurement: association by data aggregation

Genes (190):
RBM39 MED8 TUBGCP3 DAZAP1 TTC14 TP53 RER1 WNK2 TUBA1C TFCP2 VCP GIPC1 NACA HOXA9 HMMR HMGB1 MARCKS ZNF768 MZT2B SNRPA LSM14A FRA10AC1 COL1A1 HOXC8 ARL8B
RPS27 ASF1A PPIL1 CSE1L RAB23 THOC2 SERPINE1 LSM2 GCN1 MSX1 TERF2 UPF2 KLF16 RPS14 H1-3 POLR2A RBM4 CDC42 CELF2 HNRNPA1 ARCN1 NEFM SNX3 SACK1D CTPS1
SMARCB1 UBC TF TNRC6C SEPTIN9 HIKESHI CAMSAP3 RPL30 RPL35A TRIP11 CNOT12 TNPO2 AURKA ANXA2 RPS28 RAN SRI WWOX CDK2 SMARCA5 IPO5 PRPF19 TAF15 MAP7D2 ARL1
AP3B1 XPO1 HOXC9 WDR41 YKT6 NUP155 PRPF31 GNL3L GATAD2A TUBA1A DHX16 RNPC3 ANAPC10 CCDC59 RAC3 CLASP1 RPS4X WDR48 ALYREF LYST RABAC1 MYL12A COA5 SNAP29 HSP90AA1
RAB1A ZMAT5 LDHB NCOR1 DES CDK5RAP3 COX5B CEP55 TRIM33 SEC16A GSTP1 GTSE1 SSBP1 MSANTD4 RPL38 MYH10 PDCD7 NUP50 TUBB MKI67 RPL11 BET1 RAE1 BACH1 RACK1
SKA3 CUL2 RPS19BP1 CAD MED30 PFDN1 RPRD1A HEY1 FIS1 YIPF1 DNAJC9 PLS3 HOXB9 PRMT1 ABL1 ACTR1A BCL7C TIA1 SEC24B VAT1 CEP250 TIMM44 SRP19 VIM SNRPE
SF3B5 PTBP3 IER3IP1 CFL1 C1orf35 FIP1L1 DYNLL2 LENG1 TMED10 CPSF6 TARDBP TNPO1 PRC1 MARK2 MYL6 XPO5 SSRP1 CDC23 TMPO UPF1 PDCD6 GFAP FLYWCH1 RAB10 RPS10
RCBTB1 ASH2L RAB8B MAZ LMNA DNAJA2 RPS11 BCAS2 RPS7 TXN CHAF1A RBFOX2 SNRNP35 TOPBP1 CRP
